Organism: Homo sapiens
Source: miEAA, GO Annotations indirect mature

microRNAs (15):
- hsa-miR-148b-3p
- hsa-miR-766-5p
- hsa-miR-124-3p
- hsa-miR-6777-5p
- hsa-miR-6825-5p
- hsa-miR-7106-5p
- hsa-miR-9-5p
- hsa-miR-4706
- hsa-miR-4749-5p
- hsa-miR-4781-5p
- hsa-miR-203a-3p
- hsa-miR-6889-5p
- hsa-miR-6507-5p
- hsa-miR-2277-3p
- hsa-miR-142-3p

microRNA set: response to symbiotic bacterium (GO:0009609)
